Organism: Rattus norvegicus
Source: Gene Ontology annotations
Aspect: biological process
Evidence codes: IDA direct assay; IEA electronic annotation; ISO sequence orthology; ISS sequence or structural similarity

Genes annotated directly (2):
- Mir195 (microRNA 195): involved in, IDA PMID:17108080
- S1pr1 (sphingosine-1-phosphate receptor 1): involved in, ISS; IEA; ISO

Further genes annotated to more specific terms (1):
- Sirt6 (sirtuin 6)

GO term: cardiac muscle tissue growth involved in heart morphogenesis
The developmental growth of cardiac muscle tissue that contributes to the shaping of the heart.
Identifier: GO:0003245
Parent terms: is a growth involved in heart morphogenesis; is a cardiac muscle tissue growth; part of cardiac muscle tissue morphogenesis
Child terms with annotated genes: post-embryonic cardiac muscle cell growth involved in heart morphogenesis (1)
